Urate Nephropathy
Homo sapiens, Harmonizome dataset DisGeNET Gene-Disease Associations

Link: https://www.disgenet.org/browser/0/1/0/C2955673
Set type: disease
Association: gene-disease associations curated from genetic association studies
Measurement: genetic association by data aggregation from genome-wide association and other genetic association studies

Genes (14):
- ATN1 (atrophin 1)
- BRCC3 (BRCA1/BRCA2-containing complex subunit 3)
- CXCL1 (C-X-C motif chemokine ligand 1)
- CXCL8 (C-X-C motif chemokine ligand 8)
- CXCR2 (C-X-C motif chemokine receptor 2)
- FGF2 (fibroblast growth factor 2)
- IL18 (interleukin 18)
- IL1B (interleukin 1 beta)
- IL6 (interleukin 6)
- NLRP3 (NLR family pyrin domain containing 3)
- NRK (Nik related kinase)
- PTGS2 (prostaglandin-endoperoxide synthase 2)
- SLC22A2 (solute carrier family 22 member 2)
- TNF (tumor necrosis factor)
